small fragmented mitochondria present in decreased numbers
Schizosaccharomyces pombe, PomBase single-locus phenotype annotations

A cell phenotype observed in the vegetative growth phase of the life cycle in which mitochondria are smaller, and the total number of mitochondria in the cell is lower, than normal.  Total mitochondrial volume is therefore lower than normal normal.

Identifier: FYPO:0007611
Synonyms: small mitochondria with decreased total mitochondrial volume during vegetative growth; small mitochondria with reduced mitochondrial volume
Parent terms: is a small fragmented mitochondria

Genes whose perturbation gives this phenotype (3):
- acb1 (acyl-coenzyme A binding protein): acb1delta (deletion, microscopy) PMID:35658118
- dnm1 (dynamin-related GTPase Dnm1): dnm1delta (deletion, microscopy) PMID:31562247
- emr1 (ermes regulator Emr1): emr1deltaC (partial_amino_acid_deletion, Not assayed or wild type, microscopy) PMID:33483504; emr1delta (deletion, microscopy) PMID:33483504
